Organism: Escherichia coli K-12
Source: Gene Ontology annotations
Aspect: biological process
Evidence codes: IBA biological aspect of ancestor; IMP mutant phenotype

Genes annotated directly (1):
- abgT (p-aminobenzoyl glutamate:H(+) symporter): acts upstream of or within, IMP PMID:17307853; IMP PMID:9829935 | involved in, IBA

GO term: p-aminobenzoyl-glutamate transport
The directed movement of p-aminobenzoyl-glutamate, the anion of p-aminobenzoyl-glutamic acid, into, out of or within a cell, or between cells, by means of some agent such as a transporter or pore.
Identifier: GO:0015814
Parent terms: is a dicarboxylic acid transport; is a dipeptide transport; is a modified amino acid transport
Child terms with annotated genes: p-aminobenzoyl-glutamate transmembrane transport (1)
